Gene group: ETS transcription factor family
Species: Homo sapiens
Database: HGNC gene groups
Description: References: PMID:17387021.
Identifier: HGNC group 534

Members (28):
- EHF (ETS homologous factor)
- ELF1 (E74 like ETS transcription factor 1)
- ELF2 (E74 like ETS transcription factor 2)
- ELF3 (E74 like ETS transcription factor 3)
- ELF4 (E74 like ETS transcription factor 4)
- ELF5 (E74 like ETS transcription factor 5)
- ELK1 (ETS transcription factor ELK1)
- ELK3 (ETS transcription factor ELK3)
- ELK4 (ETS transcription factor ELK4)
- ERF (ETS2 repressor factor)
- ERG (ETS transcription factor ERG)
- ETS1 (ETS proto-oncogene 1, transcription factor)
- ETS2 (ETS proto-oncogene 2, transcription factor)
- ETV1 (ETS variant transcription factor 1)
- ETV2 (ETS variant transcription factor 2)
- ETV3 (ETS variant transcription factor 3)
- ETV3L (ETS variant transcription factor 3 like)
- ETV4 (ETS variant transcription factor 4)
- ETV5 (ETS variant transcription factor 5)
- ETV6 (ETS variant transcription factor 6)
- ETV7 (ETS variant transcription factor 7)
- FEV (FEV transcription factor, ETS family member)
- FLI1 (Fli-1 proto-oncogene, ETS transcription factor)
- GABPA (GA binding protein transcription factor subunit alpha)
- SPDEF (SAM pointed domain containing ETS transcription factor)
- SPI1 (Spi-1 proto-oncogene)
- SPIB (Spi-B transcription factor)
- SPIC (Spi-C transcription factor)
